Organism: Homo sapiens
Source: miEAA, NPInter mature

microRNAs (47):
hsa-miR-1224-3p, hsa-miR-1244, hsa-miR-126-3p, hsa-miR-127-5p, hsa-miR-130a-3p, hsa-miR-140-3p, hsa-miR-141-3p, hsa-miR-144-3p, hsa-miR-145-3p, hsa-miR-149-3p, hsa-miR-152-3p, hsa-miR-181b-3p, hsa-miR-199a-5p, hsa-miR-199b-5p, hsa-miR-200a-5p, hsa-miR-204-3p, hsa-miR-205-5p, hsa-miR-211-3p, hsa-miR-214-5p, hsa-miR-216a-3p, hsa-miR-218-1-3p, hsa-miR-23a-3p, hsa-miR-23b-3p, hsa-miR-23c, hsa-miR-27b-3p,
hsa-miR-3064-3p, hsa-miR-31-3p, hsa-miR-324-3p, hsa-miR-338-3p, hsa-miR-34a-3p, hsa-miR-3681-3p, hsa-miR-4262, hsa-miR-4277, hsa-miR-452-3p, hsa-miR-455-3p, hsa-miR-4676-3p, hsa-miR-485-3p, hsa-miR-486-3p, hsa-miR-494-3p, hsa-miR-5195-3p, hsa-miR-520f-3p, hsa-miR-539-3p, hsa-miR-576-3p, hsa-miR-6504-3p, hsa-miR-656-3p, hsa-miR-665, hsa-miR-892c-3p

microRNA set: ATG3
